Phenotype: organism oxidative stress response variant
Species: Caenorhabditis elegans
Database: WormBase phenotype annotations
Description: Animals exhibit variations in their response to oxidative stress compared to that observed in control animals.
Identifier: WBPhenotype:0001620
Parent terms: is a organism stress response variant
Child terms with annotated genes: cellular oxidative stress response variant (5); paraquat response variant (182); bleach response variant (11); organism oxidative stress response hypersensitive (79); organism oxidative stress resistant (90); manganese induced oxidative stress response (4)

Genes whose perturbation gives this phenotype (53):
- acy-3 (adenylate cyclase): (RNAi) WBPaper00048623
- atm-1 (Serine/threonine-protein kinase ATM): (allele) WBPaper00055089
- C30F12.2 (ATPase N2B): (allele) WBPaper00055419
- C50H2.9: (allele) WBPaper00048530
- ced-10 (Ras-related protein ced-10): (allele) WBPaper00053620
- ced-13 (uncharacterized protein): (allele) WBPaper00053621
- ced-3 (Cell death protein 3 subunit p17): (allele) WBPaper00053621
- ced-4 (Cell death protein 4): (allele) WBPaper00053621
- ced-6 (Cell death protein 6): (allele) WBPaper00053620
- ced-9 (Apoptosis regulator ced-9): (allele) WBPaper00053621
- clk-5: (allele) WBPaper00036073
- crt-1 (Calreticulin): (allele) WBPaper00053621
- daf-16 (Forkhead box protein O): (allele) WBPaper00038093; (RNAi) WBPaper00044080
- daf-2 (Insulin-like receptor subunit beta;Protein kinase domain-containing protein;receptor protein-tyrosine kinase): (allele) WBPaper00038093; (RNAi) WBPaper00053716
- dagl-2 (sn-1-specific diacylglycerol lipase): (allele) WBPaper00045327
- dcr-1 (Death-promoting deoxyribonuclease): (allele) WBPaper00040849; (RNAi) WBPaper00040849
- DL2.1 (ncRNA): (allele) WBPaper00053621
- DL2.2 (ncRNA): (allele) WBPaper00053621
- dnj-14 (J domain-containing protein): (allele) WBPaper00053621
- dpt-1 (Dipeptidyl peptidase 3): (allele) WBPaper00032884
- egl-1 (Programmed cell death activator egl-1): (allele) WBPaper00053621
- fah-1 (Fumarylacetoacetase): (RNAi) WBPaper00064111
- fshr-1 (G-protein coupled receptors family 1 profile domain-containing protein): (allele) WBPaper00048530
- gas-1 (putative NADH dehydrogenase): (RNAi) WBPaper00048512
- glit-1 (Neuroligin-like protein glit-1): (allele) WBPaper00053621
- gsy-1 (Glycogen): (RNAi) WBPaper00051388
- hgo-1 (Homogentisate 1,2-dioxygenase): (RNAi) WBPaper00064111
- hpd-1 (4-hydroxyphenylpyruvate dioxygenase): (RNAi) WBPaper00064111
- hsf-1 (Heat shock transcription factor hsf-1): (allele) WBPaper00040849
- inx-5 (Innexin-5): (allele) WBPaper00053621
- isp-1 (Cytochrome b-c1 complex subunit Rieske, mitochondrial): (RNAi) WBPaper00048512
- mdt-15 (Mediator of RNA polymerase II transcription subunit 15): (allele) WBPaper00044077; (RNAi) WBPaper00044077
- mig-6 (Papilin): (allele) WBPaper00053620
- mir-1829.1 (pre-microRNA mir-1829.1): (RNAi) WBPaper00048512
- nfu-1 (NFU1 iron-sulfur cluster scaffold homolog, mitochondrial): (allele) WBPaper00061852
- nuo-6 (NADH dehydrogenase): (RNAi) WBPaper00048512
- pas-1 (Proteasome subunit alpha type-6): (RNAi) WBPaper00048512
- pbs-2 (Proteasome subunit beta): (RNAi) WBPaper00048512
- R13H8.3 (ncRNA): (allele) WBPaper00038093
- R13H8.4 (ncRNA): (allele) WBPaper00038093
- R13H8.5 (ncRNA): (allele) WBPaper00038093
- R13H8.6: (allele) WBPaper00038093
- rgs-2 (RGS domain-containing protein;Regulator of G-protein signaling rgs-2): (RNAi) WBPaper00054178
- rpn-10 (26S proteasome non-ATPase regulatory subunit 4): (allele) WBPaper00049177
- rpt-1 (26S proteasome regulatory subunit 7): (RNAi) WBPaper00048512
- sir-2.1 (NAD-dependent protein deacetylase sir-2.1): (allele) WBPaper00038093
- skn-1 (BZIP domain-containing protein;Protein skinhead-1): (allele) WBPaper00046170; (allele) WBPaper00046904
- sod-2 (Superoxide dismutase): (allele) WBPaper00032884
- spop-1 (Speckle-type POZ protein homolog): (allele) WBPaper00066254
- tatn-1 (Tyrosine aminotransferase): (RNAi) WBPaper00064111
- tsp-17 (Tetraspanin-17): (allele) WBPaper00046082; (allele) WBPaper00053621
- ttr-33 (Transthyretin-like protein 33): (allele) WBPaper00053620
- wdr-23 (DDB1- and CUL4-associated factor 11 homolog): (allele) WBPaper00046904

Further genes annotated to more specific terms (298):
21ur-15611, 21ur-8828, aak-1, aak-2, aakb-1, aakb-2, aass-1, aat-8, abtm-1, acdh-13, acs-3, acs-5, adsl-1, age-1, ain-2, aka-1, akt-1, akt-2, alg-1, alg-2, algn-2, alh-1, ant-1.1, ari-2, asg-2,
asm-3, asps-1, atfs-1, bah-1, bar-1, bli-4, blmp-1, bus-16, bus-17, bus-18, bus-19, bus-8B, C03H5.3, C42C1.3, C47E12.2, C48B6.2, cbp-1, cct-2, ceh-60, cif-1, clec-178, clk-1, clk-10, clk-2, clk-3,
clk-4, clk-7, clk-9, cox-6A, cox-6B, cox-6C, cpl-1, csn-1, csn-2, csn-3, csn-4, csn-5, csn-6, ctl-2, cup-4, cyc-2.1, cyn-13, cyp-14A2, cyp-33E2, cyp-35C1, daf-11, daf-18, daf-3, daf-4, dbd-5,
ddl-1, ddl-2, dhs-12, djr-1.1, dld-1, dpy-10, dpy-5, dpy-7, dpy-8, dpy-9, dro-1, dve-1, eak-7, ech-6, eef-1A.1, eef-1A.2, eef-1B.1, eef-1G, eef-2, egl-18, egl-30, egl-8, egl-9, eif-1, eif-1.A,
eif-2Bdelta, elt-6, ent-1, ent-5, epc-1, F13B6.1, F17A9.4, F17C11.14, F17C11.15, F21D5.5, F21D5.6, F28D1.13, F30A10.9, F42A6.1, F53H1.3, F56A4.3, F56D5.5, fbxl-3, fmo-4, frh-1, frpr-18, ftn-1, gad-3, gclm-1, gcn-2,
glct-6, gldi-9, glf-1, glr-6, gpx-7, grl-19, gsr-1, gst-10, gst-4, gsto-1, haps-1, hcf-1, hda-2, hif-1, hsb-1, ife-1, ife-2, ifg-1, impt-1, ints-6, inx-8, inx-9, K07H8.5, K07H8.8, K08A8.4,
K08A8.8, K12H4.5, klo-1, klo-2, lbp-4, lbp-6, lbp-9, lec-1, lec-10, let-502, let-60, let-765, linc-161, lipl-3, lir-1, M01E5.4, mars-1, mce-1, mct-6, mek-1, mev-1, mev-2, mfsd-8.3, mir-1833, mir-34,
mocs-1, mrpl-1, mrpl-12, mrpl-46, mrps-33, mrps-9, natc-1, ndua-5, ndub-6, nduc-2, nduf-2.2, nduf-9, ndus-8, nhr-49, nlg-1, nlp-7, nnt-1, npr-35, nsun-5, ntfc-1, nth-1, nuo-3, nuo-4, ogdh-1, osgn-1,
oxi-1, oxy-4, par-4, pat-4, pdcd-2, pdi-2, pdr-1, pdtf-1, pha-4, phb-1, phb-2, pifk-1B, pigb-1, pink-1, pmk-1, prdx-2, prdx-3, prx-11, prx-13, prx-5, ptps-1, pxmp-4, qars-1, R07E5.19, R10H10.7,
rab-39, rad-8, ral-1, rbpl-1, rhi-1, riok-1, rotr-1, rpl-36, rpn-9, rps-23, rps-5, rsf-1, rsks-1, sam-4, scc-1, sdhb-1, sek-1, sel-12, sgk-1, shc-1, skpo-3, smk-1, sod-1, spe-26, spl-1,
spr-1, spr-3, spr-4, stn-1, T05A1.5, T07D3.10, T07D3.11, T14B4.19, T28A8.6, T28D6.4, tes-1, tif-1A, tkt-1, tpi-1, tra-1, tra-3, trx-2, tsr-2, ttc-4, ttr-5, tufm-1, ubh-1, ubh-3, ubl-5, vang-1,
vms-1, vps-34, W03G1.5, wdr-5.1, xpa-1, Y116A8C.33, Y39A3CL.4, Y45F10D.7, Y47D3A.35, Y53G8AL.3, Y53G8AR.8, Y55H10A.2, Y57E12AL.6, Y57G11C.1147, Y57G11C.3, Y59A8A.8, Y69A2AR.19, Y71H2AM.1, Y71H2AM.20, Y73B3A.20, Y82E9BR.14, Y82E9BR.22, yars-2
